intracellular lipid transport
Macaca mulatta, Gene Ontology annotations

The directed movement of lipids within cells.

Identifier: GO:0032365
Parent terms: is a lipid transport; is a intracellular transport
Child terms with annotated genes: carnitine shuttle (3); long-chain fatty acid import into peroxisome (4); intracellular sterol transport (26); ER to Golgi ceramide transport (4)
Aspect: biological process
Evidence codes: IEA electronic annotation

Genes annotated directly (3):
- FABP3 (fatty acid binding protein 3): involved in, IEA
- NPC1 (NPC intracellular cholesterol transporter 1): involved in, IEA
- TMEM41B (transmembrane protein 41B): involved in, IEA

Further genes annotated to more specific terms (36):
- ABCA1 (ATP binding cassette subfamily A member 1)
- DCTN1 (dynactin subunit 1)
- ABCD4 (ATP binding cassette subfamily D member 4)
- LDLR (low density lipoprotein receptor)
- SLC25A20 (solute carrier family 25 member 20)
- PIP4K2A (phosphatidylinositol-5-phosphate 4-kinase type 2 alpha)
- GRAMD1A (GRAM domain containing 1A)
- CERT1 (ceramide transporter 1)
- ABCD3 (ATP binding cassette subfamily D member 3)
- GRAMD1B (GRAM domain containing 1B)
- OSBPL2 (oxysterol binding protein like 2)
- OSBPL1A (oxysterol binding protein like 1A)
- VPS52 (VPS52 subunit of GARP complex)
- ARV1 (ARV1 homolog, fatty acid homeostasis modulator)
- STAR (steroidogenic acute regulatory protein)
- CPT1B (carnitine palmitoyltransferase 1B)
- CPT2 (carnitine palmitoyltransferase 2)
- TPCN2 (two pore segment channel 2)
- LDLRAP1 (low density lipoprotein receptor adaptor protein 1)
- VPS53 (VPS53 subunit of GARP complex)
- SGPP1 (sphingosine-1-phosphate phosphatase 1)
- SERAC1 (serine active site containing 1)
- PLEKHA8 (pleckstrin homology domain containing A8)
- VAPA (VAMP associated protein A)
- GRAMD1C (GRAM domain containing 1C)
- ABCD2 (ATP binding cassette subfamily D member 2)
- ABCD1 (ATP binding cassette subfamily D member 1)
- OSBP (oxysterol binding protein)
- VPS54 (VPS54 subunit of GARP complex)
- NPC2 (NPC intracellular cholesterol transporter 2)
- ABCG1 (ATP binding cassette subfamily G member 1)
- RELCH (RAB11 binding and LisH domain, coiled-coil and HEAT repeat containing)
- STARD4 (StAR related lipid transfer domain containing 4)
- RAB7A (RAB7A, member RAS oncogene family)
- TSPO2 (translocator protein 2)
- VPS51 (VPS51 subunit of GARP complex)
